Curated Gene Ontology annotations of one organism
Evidence codes: EXP inferred from experiment

extracellular region (cellular component, GO:0005576)
- P0DW96 (Omega-theraphotoxin-Avsp1a): located in, EXP PMID:35625803

Organism: Avicularia sp.
